Western equine encephalitis virus RNA-dependent RNA polymerase catalytic subunit
Homo sapiens, Enrichr library Virus-Host PPI P-HIPSTer 2020

Set type: human proteins that interact, or are predicted to interact, with a virus or viral protein
Resource: http://phipster.org/

Genes (34):
- APP (amyloid beta precursor protein)
- ATM (ATM serine/threonine kinase)
- BAG3 (BAG cochaperone 3)
- BRCA1 (BRCA1 DNA repair associated)
- CD8A (CD8 subunit alpha)
- CDK2 (cyclin dependent kinase 2)
- CUL1 (cullin 1)
- EGFR (epidermal growth factor receptor)
- ELAVL1 (ELAV like RNA binding protein 1)
- EP300 (EP300 lysine acetyltransferase)
- GRB2 (growth factor receptor bound protein 2)
- GSK3B (glycogen synthase kinase 3 beta)
- MAP3K2 (mitogen-activated protein kinase kinase kinase 2)
- NPM1 (nucleophosmin 1)
- RB1 (RB transcriptional corepressor 1)
- RBL1 (RB transcriptional corepressor like 1)
- RBL2 (RB transcriptional corepressor like 2)
- SFN (stratifin)
- SQSTM1 (sequestosome 1)
- SRC (SRC proto-oncogene, non-receptor tyrosine kinase)
- STAT1 (signal transducer and activator of transcription 1)
- STAT3 (signal transducer and activator of transcription 3)
- SUMO2 (small ubiquitin like modifier 2)
- TP53 (tumor protein p53)
- TRIB3 (tribbles pseudokinase 3)
- TRIM28 (tripartite motif containing 28)
- U2AF2 (U2 small nuclear RNA auxiliary factor 2)
- VARS1 (valyl-tRNA synthetase 1)
- YWHAB (tyrosine 3-monooxygenase/tryptophan 5-monooxygenase activation protein beta)
- YWHAE (tyrosine 3-monooxygenase/tryptophan 5-monooxygenase activation protein epsilon)
- YWHAG (tyrosine 3-monooxygenase/tryptophan 5-monooxygenase activation protein gamma)
- YWHAH (tyrosine 3-monooxygenase/tryptophan 5-monooxygenase activation protein eta)
- YWHAQ (tyrosine 3-monooxygenase/tryptophan 5-monooxygenase activation protein theta)
- YWHAZ (tyrosine 3-monooxygenase/tryptophan 5-monooxygenase activation protein zeta)
